diabetes mellitus, type 1
Homo sapiens, Enrichr library OMIM Disease

Set type: genes associated with a disease
Resource: http://www.omim.org/downloads

Genes (26):
CCR5 CTLA4 FOXP3 HNF1A IDDM11 IDDM13 IDDM15 IDDM17 IDDM18 IDDM20 IDDM23 IDDM3 IDDM4 IDDM6 IDDM7 IDDM8 IDDMX IFIH1 IL2RA INS ITPR3 OAS1 PBCA PTPN22 SUMO4
TAGAP
